Organism: Schizosaccharomyces pombe
Source: Gene Ontology annotations
Aspect: molecular function
Evidence codes: IBA biological aspect of ancestor; IDA direct assay; IEA electronic annotation; ISO sequence orthology

Genes annotated directly (10):
- lea1 (U2 snRNP-associated protein Lea1): enables, IEA; IBA
- lsm2 (U6 snRNP-associated core protein): enables, IDA PMID:26292707; IBA
- lsm3 (U6 snRNP-associated protein Lsm3): enables, IDA PMID:26292707
- lsm4 (U6 snRNP-associated protein Lsm4): enables, IDA PMID:26292707
- lsm5 (U6 snRNP-associated protein Lsm5): enables, IDA PMID:26292707
- lsm6 (U6 snRNP-associated protein Lsm6): enables, IDA PMID:26292707
- lsm7 (U6 snRNP-associated protein Lsm7): enables, IDA PMID:26292707
- lsm8 (U6 snRNP-associated protein Lsm8): enables, IDA PMID:26292707
- msl1 (U2 snRNP-associated protein Msl1): enables, ISO
- prp12 (U2 snRNP-associated protein): enables, IBA

GO term: U2 snRNA binding
Binding to a U2 small nuclear RNA (U2 snRNA).
Identifier: GO:0030620
Parent terms: is a snRNA binding
